hsa-miR-3937
Homo sapiens, Harmonizome dataset TargetScan Predicted Conserved microRNA Targets

Link: http://www.targetscan.org/cgi-bin/targetscan/vert_70/targetscan.cgi?mirg=hsa-miR-3937
Set type: microRNA
Association: target gene-microRNA associations predicted using conserved miRNA seed sequences
Measurement: association by computational motif search

Genes (24):
- SMG1 (SMG1 nonsense mediated mRNA decay associated PI3K related kinase)
- SON (SON DNA and RNA binding protein)
- GALNT7 (polypeptide N-acetylgalactosaminyltransferase 7)
- GFRA2 (GDNF family receptor alpha 2)
- KCNC3 (potassium voltage-gated channel subfamily C member 3)
- TPM3 (tropomyosin 3)
- NCS1 (neuronal calcium sensor 1)
- PRM1 (protamine 1)
- USP9X (ubiquitin specific peptidase 9 X-linked)
- ZNF385A (zinc finger protein 385A)
- UBE2L3 (ubiquitin conjugating enzyme E2 L3)
- MAPK10 (mitogen-activated protein kinase 10)
- SYN1 (synapsin I)
- DISP3 (dispatched RND transporter family member 3)
- FZD7 (frizzled class receptor 7)
- PACS1 (phosphofurin acidic cluster sorting protein 1)
- CYTH2 (cytohesin 2)
- ATXN7L3 (ataxin 7 like 3)
- CCNP (cyclin P)
- MAP3K10 (mitogen-activated protein kinase kinase kinase 10)
- GRM4 (glutamate metabotropic receptor 4)
- KIF21B (kinesin family member 21B)
- BSN (bassoon presynaptic cytomatrix protein)
- NDOR1 (NADPH dependent diflavin oxidoreductase 1)
